GO term: somatic sensory system development
Species: Mus musculus
Database: Gene Ontology annotations
Description: The process whose specific outcome is the progression of a somatic sensory system over time from its formation to the mature structure. Somatic sensory system is the sensory system for the sense of touch and pain.
Identifier: GO:0160038
Synonyms: somatosensory system development
Parent terms: is a sensory system development
Aspect: biological process
Evidence codes: IEA electronic annotation; IGI genetic interaction

Genes annotated directly (2):
- Ulk1 (unc-51 like kinase 1): acts upstream of or within, IGI with Ulk2 PMID:29099309 | involved in, IEA
- Ulk2 (unc-51 like kinase 2): acts upstream of or within, IGI with Ulk1 PMID:29099309 | involved in, IEA
